Pyropoikilocytosis
Homo sapiens, Human Protein Atlas

Genes (2):
- EPB41 (erythrocyte membrane protein band 4.1)
- SPTA1 (spectrin alpha, erythrocytic 1)
